Organism: Xenopus laevis
Source: Xenbase phenotype annotations

Genes whose perturbation gives this phenotype (2):
- atp6v0c.L (ATPase, H+ transporting, lysosomal 16kDa, V0 subunit c L homeolog): mRNA injection PMID:21761475
- atp6v0c.S (ATPase, H+ transporting, lysosomal 16kDa, V0 subunit c S homeolog): mRNA injection PMID:21761475

Phenotype: fused optic stalks
Any abnormal fusion of the optic stalk and the optic stalk.
Identifier: XPO:0133365
Synonyms: abnormal fusion of optic stalk and optic stalk
